microRNA set: insulin-responsive glucose:proton symporter activity (GO:0005360)
Species: Mus musculus
Database: miEAA, GO Annotations indirect mature

microRNAs (13):
mmu-miR-10b-5p, mmu-miR-804, mmu-miR-10a-5p, mmu-miR-3089-5p, mmu-miR-339-5p, mmu-miR-876-5p, mmu-miR-327, mmu-miR-298-5p, mmu-miR-29a-3p, mmu-miR-706, mmu-miR-709, mmu-miR-1195, mmu-miR-665-3p
